GO term: prostaglandin E2 9-reductase activity
Species: Homo sapiens
Database: Gene Ontology annotations
Description: Catalysis of the reaction: (5Z,13E)-(15S)-9-alpha,11-alpha,15-trihydroxyprosta-5,13-dienoate + NADP+ = (5Z,13E)-(15S)-11-alpha,15-dihydroxy-9-oxoprosta-5,13-dienoate + NADPH.
Identifier: GO:0050221
Parent terms: is a oxidoreductase activity, acting on the CH-OH group of donors, NAD or NADP as acceptor
Aspect: molecular function
Evidence codes: EXP inferred from experiment; IEA electronic annotation; ISS sequence or structural similarity

Genes annotated directly (1):
- CBR1 (carbonyl reductase 1): enables, EXP PMID:17344335; EXP PMID:7005231; IEA; ISS
